Organism: Caenorhabditis elegans
Source: Alliance of Genome Resources curated wild-type expression

Genes expressed here (2):
- egl-18 (Putative transcription factor egl-18): (Nematoda Life Stage, in situ reporter) PMID:11532911
- elt-6 (Transcription factor elt-6): (Nematoda Life Stage, in situ reporter) PMID:11532911

Structure: ABalaaaalp
embryonic cell
Identifier: WBbt:0006613
Parent terms: is a embryonic cell
